Seoul virus glycoprotein precusor
Homo sapiens, Enrichr library Virus-Host PPI P-HIPSTer 2020

Set type: human proteins that interact, or are predicted to interact, with a virus or viral protein
Resource: http://phipster.org/

Genes (33):
AR, YWHAH, ELAVL1, MDM2, NR3C1, YWHAE, YWHAQ, CD8A, TERF1, VCAM1, SFN, STAT3, ITGA4, SMAD3, LILRB1, TERF2, CTNNB1, VDR, B2M, YWHAB, YWHAG, ESR1, FN1, YWHAZ, SRC,
ATM, NR0B2, NR4A1, PGR, STAT1, RXRA, BRCA1, GRB2
